Organism: Homo sapiens
Source: ChEA3 tissue library, other lower GI
Content: genes co-expressed with the factor in samples of this tissue

Co-expressed genes (300):
CCDC184, HOXD11, BPIFA2, STAR, PLPP1, TH, EFS, GPR153, CALHM2, S100A4, CDKN2C, RP11-231P20.6, TGFB1I1, ZC3HC1, ZBTB16, EMP3, KLK8, PDLIM2, FABP5, RPL10, PTN, PROK1, GLIPR2, ADISSP, SERPINF1,
PINLYP, FKBP7, RPL36A, EBF1, APOD, BRINP1, TCEAL1, EBF4, RPRM, S100A3, MRM2, FXYD1, HAND2, S100A6, PLEKHA4, RAB3IL1, TCEAL4, GSTM5, RPL32, CDIP1, CENPO, TUBG2, APOC1, SELENOM, REM1,
PROCR, NEFM, TMEM256-PLSCR3, ST6GALNAC4, GPX7, MAP7D3, TCF7L2, OLFML3, RPLP2, POMGNT2, TRIAP1, C15orf61, CDC26, NR2F1, TCEAL3, CNRIP1, MMP17, DCP1B, F10, DTX1, COX7A1, LMCD1, RTL8C, NOC2LP1, C1QTNF1,
FHL3, KCNK4, EFHD1, DNAJC18, A1BG, CLEC3B, OSR2, RAB34, KLK6, P3H3, STMN3, CAVIN3, SHISA4, ZNF385A, HPSE2, PNPLA4, IFI27L2, VAMP5, HSPB2, GASK1A, RPL37P6, PPP1R14A, NKX6-2, CXCL13, ISLR,
PRSS21, NOB1, FKBP11, OLFML1, DNAJC12, UBE2L6, YAE1, ATP6V1E2, HOXA10, BRF2, TLE4, WNT2, CARD9, NRXN2, IFITM3, RIN1, METAP1D, CZIB, OSBPL5, CORO2B, SYN1, RBP1, SYNGR1, LINC02572, TAFA5,
REXO2, HOXA3, TSPAN4, PLCD1, RPL22L1, AC027612.6, ADRA2C, THG1L, RPL37A, POLR1H, RARRES2, GYPC, FXYD5, PKIG, SNHG32, ANKRD34A, AIP, GPBAR1, GFM1, CFD, SLC2A8, ZSCAN21, IFITM2, CHST7, DYRK4,
AC012501.3, PLAC9, NIFK, COLEC11, SRRM3, PPFIA2, LY6E, FCGR2A, RARG, RTL8B, ANKRD13B, TFAP4, WASHC3, ASPHD1, RP11-114H7.1, FNDC4, B4GAT1, DIRAS1, PDE4A, HYAL3, ASB8, RGS16, IGFBP6, CCDC86, TMEM86A,
COQ3, PCDHGC3, PRRT1, SEC61B, TMEM42, MYL3, RPL35A, CYP11A1, ALKBH2, NDN, TMSB15B, CDC123, MEIS3, B3GALT6, MARVELD1, RP11-253E3.1, ABCC8, TMEM121, CUEDC2, KIF26A, STARD3NL, DECR1, HSPB2-C11orf52, PDE6D, RASL12,
EXOSC1, TGFBR3L, COPZ2, RPL7AP8, TPST1, APBB1, RP11-108M9.5, ITGB1BP1, KCNAB3, NLE1, FBLN7, SHMT2, KCNIP3, CD248, GP1BB, ZNF581, IFITM1, NLGN3, MRGPRF, PALM, CATSPERZ, RAB7B, POLR1F, EVA1B, NUMBL,
RBMX2, HTRA2, RP11-330L19.1, MAGED4B, CTSF, CDK4, FAM20A, GPR161, CDH3, EVA1C, PDLIM4, ELANE, AP2A1, FBXO17, EEF1B2P1, Z83313.1, HSPA12B, FUOM, OPRL1, FAH, RPP25, PODNL1, WNT4, HECW1, SLC7A8,
IGFBP2, MAMSTR, NDUFS4, RAMP1, NKAIN3, RPL7P44, HMBS, SMARCD3, IL15RA, CDC42EP2, TBX2, TUBB3, STRA6, LOXL3, PTGDS, EXOSC7, FZD2, CCS, GPR162, TUBB6, HDDC2, TMEM14C, INKA1, MGP, SNAP47,
CCDC85B, P4HA2, C8orf48, POLR3C, NOAZFP, MRPL16, PLPP3, BMP1, DNAJC8, RP11-196G11.1, DPH5, RPS15A, AC108925.1, MRPL32, NAB2, ROM1, SLC24A3, MRPL47, PNMA6A, CCDC89, FIBP, THY1, C1orf54, SNX21, RPL7P13

Transcription factor: ZNF34 (zinc finger protein 34)
